Myripristis berndti: curated Gene Ontology annotations
Source: UniProt-GOA
Evidence codes: ISS sequence or structural similarity

11-cis retinal binding (molecular function, GO:0005502)
- rho (Rhodopsin): enables, ISS

G protein-coupled photoreceptor activity (molecular function, GO:0008020)
- rho: enables, ISS

membrane (cellular component, GO:0016020)
- rho: located in, ISS

photoreceptor disc membrane (cellular component, GO:0097381)
- rho: located in, ISS

plasma membrane (cellular component, GO:0005886)
- rho: located in, ISS

G protein-coupled opsin signaling pathway (biological process, GO:0016056)
- rho: involved in, ISS

absorption of visible light (biological process, GO:0016038)
- rho: involved in, ISS

transducin-mediated opsin signaling pathway (biological process, GO:0141190)
- rho: involved in, ISS
